Gene set: MP_DECREASED_VOLUMETRIC_BONE_MINERAL_DENSITY
Species: Mus musculus
Database: MSigDB 2026.2.Mm, Mammalian Phenotype Ontology
Description: reduction in the mineral mass per unit volume of bone, the hard, rigid form of connective tissue constituting most of the skeleton of vertebrates and composed chiefly of calcium salts; this is expressed as the amount of mineral per cubic cm of bone (usually in mgHA/cm^3), with results generated from Quantitative computed tomography (QCT) and other tests
Exact source: MP:0013616

Members (7):
- Chsy1 (chondroitin sulfate synthase 1)
- Esr1 (estrogen receptor 1 (alpha))
- Esr2 (estrogen receptor 2 (beta))
- Fgf23 (fibroblast growth factor 23)
- Ghrhr (growth hormone releasing hormone receptor)
- Runx2 (runt related transcription factor 2)
- Scube2 (signal peptide, CUB domain, EGF-like 2)
